histone H3K27cr reader activity
Mus musculus, Gene Ontology annotations

A histone reader that recognizes a histone H3 crotonylated at lysine 27.

Identifier: GO:0140038
Parent terms: is a histone H3 reader activity
Aspect: molecular function
Evidence codes: IEA electronic annotation; ISO sequence orthology

Genes annotated directly (1):
- Brd3 (bromodomain containing 3): enables, IEA; ISO
